# nephrosclerosis

Organism: Homo sapiens
Source: Harmonizome dataset DISEASES Text-mining Gene-Disease Association Evidence Scores
Set type: disease
Association: gene-disease associations from automated text-mining of biomedical literature
Measurement: association by text-mining

Genes (85):
ACE, REN, ALB, MYH9, APOL1, FBXL20, TGFB1, FN1, MPV17, LYZ, KPNA3, CD79A, AGT, SMTN, MUC20, KCNMB1, GRK4, A1CF, SERPINE1, ACRBP, BEST3, ERC1, ATP6AP2, SYNPO, RHOB,
COL8A1, SERPINB7, RND3, PTPRO, NR3C2, CABIN1, KL, CYP4A11, BMP5, SGK1, EDA, RAMP3, B2M, ADIPOQ, GAPDH, ADRB1, COL8A2, KPNA2, PIGN, SMOX, PTH, SPP1, MIR192, SDCBP, NPHS2,
KRT3, SZRD1, ASNS, EDNRA, PDGFB, ADH5, JAG1, DCN, PAOX, SLC25A20, FGB, SDHAF2, ERAS, PAX4, CALCRL, MTHFR, CR2, AGTR1, GCDH, SACS, TGFB2, NPHS1, EGR1, ADM, CCL2,
CDIPT, PNMT, MLXIPL, MPO, PCNA, ACTN4, NID1, YBX1, ITGB3, CPN1
